Compound: CP55,667
Species: Homo sapiens
Database: Probes & Drugs

Targets (4):
- CNR1 (cannabinoid receptor 1): biochemical pActivity 8.26
- CNR2 (cannabinoid receptor 2): biochemical pActivity 8.46
- FABP1 (fatty acid binding protein 1): biochemical pActivity 6.0
- GPR55 (G protein-coupled receptor 55): inverse agonist; biochemical pActivity 6.8
